Organism: Rattus norvegicus
Source: Alliance of Genome Resources disease annotations
Evidence codes: IEA electronic annotation

Associated genes (2):
- Tanc2 (tetratricopeptide repeat, ankyrin repeat and coiled-coil containing 2): implicated via orthology, IEA based on TANC2 (Hsa), rols (Dme)
- Tanc1 (tetratricopeptide repeat, ankyrin repeat and coiled-coil containing 1): implicated via orthology, IEA based on rols (Dme)

Disease: intellectual developmental disorder with autistic features and language delay, with or without seizures
An autosomal dominant intellectual developmental disorder that is characterized by global developmental delay, variable intellectual disability, impaired speech development, and behavioral abnormalities, most commonly on the autism spectrum and that has material basis in heterozygous mutation in the TANC2 gene on chromosome 17q23.
Identifier: DOID:0081430
Synonyms: IDDALDS; TANC2-RELATED CONDITION
Parent terms: is a autism spectrum disorder; is a autosomal dominant intellectual developmental disorder; is a epilepsy; is a Language Development Disorders
